Transcription factor: STAT5A (signal transducer and activator of transcription 5A)
Species: Homo sapiens
Database: ChEA3 tissue library, adipose
Content: genes co-expressed with the factor in samples of this tissue

Co-expressed genes (300):
NPR1, TYRO3, CIDEC, ACACB, COQ8A, GPT2, CNTFR, MOCS1, PC, GPD1, SHMT1, C19orf12, PPARG, ABHD15, HEBP2, MTARC1, ACO1, CS, TTC38, ECHDC3, SLC5A6, NDUFA10, FAHD2A, DGAT1, TSKU,
AKT2, SLC66A2, PFKFB1, ITGA7, MCCC2, C14orf180, RETSAT, BOK, SERPINF1, MRAS, SUOX, PPP1R1B, TLE1, MINDY1, CEBPA, GUCD1, PDXK, PDK2, SIRT2, CCDC69, ACADVL, NIT1, HADH, SCRN2, PHKA2,
PHYHD1, GPT, ALDH4A1, ACADS, STBD1, GPD1L, RILP, AOC3, PEX19, CYB5A, ESYT1, SLC25A23, ECHS1, TMBIM1, FOXRED1, CLMN, TMEM143, FBXO27, LDHD, GLUL, PLAAT3, CALCOCO1, PLIN5, SNX21, AIFM2,
RXRA, SNTA1, PRDX6, LRIG1, SLC7A6, MPST, KLC4, AKAP1, SLC25A10, INPP5K, ABCD1, TOM1L2, PARVB, PDE1B, FAM53B, SCMH1, MYLIP, MCCC1, NMUR1, FAM219B, RASSF4, FZD4, PRXL2A, DELE1, TIMP4,
ZDHHC3, CC2D1B, HOGA1, MTHFD1, ME3, TMEM164, TRARG1, CAMK1, STAT5B, UVRAG, TJP2, PCCA, SLC27A3, NDUFV1, LAIR1, AZGP1, ASCC2, TEF, ZBTB7B, KCNIP2, FAH, THEM6, MAPK11, ARFGAP2, SLC29A1,
RMND5B, DCXR, PLEKHG6, EFNB1, PDE8B, ASH2L, BCL2L13, FLAD1, PLAAT5, MGST3, BCL6, PSEN2, ACO2, MRPS25, SELENBP1, IDH3B, COQ6, RP11-644F5.10, NUDCD3, RASL10B, SLC25A1, ABHD14B, ASS1, PPP1R1A, DTX1,
EGFLAM, HDAC6, SLC2A4, GPER1, ADORA1, IGSF8, ACAD11, ACOX2, C1QTNF1, LIPE, ECHDC2, ALDH6A1, MOB3C, PDHA1, TMCO4, MLXIPL, ATPAF1, SUN2, MCAM, TECR, MTARC2, ADCY6, AGPAT2, AP3S2, CES2,
GCDH, TYSND1, TMEM120A, RHOB, ETFB, TARS2, FP325317.1, BCAP31, DHTKD1, LGALS12, NATD1, NDN, AFAP1L1, ADISSP, ILRUN, DDX24, POLR3E, ASPNAT, KLHDC8B, ARRB1, EGLN2, NLRX1, ABCA3, FBXO17, TST,
FPGS, TKT, SLC25A42, LETMD1, PECR, SCN4A, MMP15, ACSL1, RDH5, PRDX2, SLC6A8, FOXO1, AQP7, FITM2, SLC27A1, UNC13B, PEBP1, MTMR10, ADIPOQ, PLEKHA7, PHLDA3, ALPK3, TNIP1, STX11, ORMDL3,
EPHX1, GSTK1, ENSA, C22orf39, CALB2, PGM1, ALDH1L1, VSTM4, PIK3C2B, HLA-DMA, NAPRT, PJA1, PPP2R5A, THRA, HYAL1, SLC29A4, MKNK2, ACOT2, YBX2, FAAH, AC007325.4, HMGCL, EXOC7, SNN, VPS4A,
ARHGEF16, PLIN1, CDH23, NR1H3, OXA1L, DHRS3, HCAR1, SLC19A1, HECTD3, GRK3, MECR, STOM, ECH1, GAS2L2, SUCLG1, CIDECP1, COX14, POLR2E, MRPL10, MAP4K2, TMEM132C, DCAF11, PYGM, MYH14, TMT1A,
BLCAP, MFN2, ACAD8, TMEM268, USP30, ANXA6, UQCRC2, DCAF8, DHRS11, KLHDC4, EVPLL, TOB2, FAM89A, SLC29A2, BTBD6, HSD17B10, BLVRB, MRAP, GPR153, DUS1L, CSAD, TMC6, ZDHHC18, SMIM3, SLC7A6OS
